GO term: glycine receptor clustering
Species: Canis lupus familiaris
Database: Gene Ontology annotations
Description: The receptor clustering process in which glycine receptors are localized to distinct domains in the cell membrane.
Identifier: GO:0072579
Parent terms: is a neurotransmitter-gated ion channel clustering; part of postsynaptic membrane organization
Aspect: biological process
Evidence codes: IEA electronic annotation

Genes annotated directly (1):
- GPHN (gephyrin): involved in, IEA
